Organism: Saccharomyces cerevisiae S288C
Source: Gene Ontology annotations
Aspect: cellular component
Evidence codes: IPI physical interaction

Genes annotated directly (2):
- ECM11 (Ecm11p): is active in, IPI with GMC2 PMID:41297802
- GMC2 (Gmc2p): is active in, IPI with ECM11 PMID:41297802

Complexes and other annotated entities (1):
- ECM11-GMC2 synaptonemal assembly activation factor complex: is active in, IPI with ECM11, GMC2 PMID:41297802

GO term: central element
A structural unit of the synaptonemal complex found between the lateral elements.
Identifier: GO:0000801
Parent terms: is a cellular anatomical structure; part of synaptonemal complex
